Organism: Aspergillus nidulans FGSC A4
Source: Gene Ontology annotations
Aspect: molecular function
Evidence codes: IBA biological aspect of ancestor

Genes annotated directly (2):
- ANIA_10324 (NEDD8-conjugating protein UBC12): enables, IBA
- dcn1: enables, IBA

GO term: NEDD8 transferase activity
Catalysis of the transfer of NEDD8 from one protein to another via the reaction X-NEDD8 + Y = Y-NEDD8 + X, where both X-NEDD8 and Y-NEDD8 are covalent linkages.
Identifier: GO:0019788
Parent terms: is a ubiquitin-like protein transferase activity
Child terms with annotated genes: NEDD8 conjugating enzyme activity (1)
